Organism: Homo sapiens
Source: HGNC gene groups

Members (2):
- GPT2
- GPT

Gene group: Glutamic--pyruvic transaminase family (GPT)
Glutamic--pyruvic transaminase (also known as alanine aminotransferase) catalyzes the reversible transamination between alanine and 2-oxoglutarate to generate pyruvate and glutamate, playing a key role in the intermediary metabolism of glucose and amino acids. There are two isoforms in human encoded by GPT and GPT2 that show differential expression and subcellular localisation.
Identifier: HGNC group 3520
Parent terms: subgroup of Transaminases
